# neutrophil chemotaxis

Organism: Rattus norvegicus
Source: Gene Ontology annotations
Aspect: biological process
Evidence codes: IBA biological aspect of ancestor; IDA direct assay; IEA electronic annotation; IMP mutant phenotype; ISO sequence orthology; ISS sequence or structural similarity; NAS non-traceable author statement

The directed movement of a neutrophil cell, the most numerous polymorphonuclear leukocyte found in the blood, in response to an external stimulus, usually an infection or wounding.

Genes annotated directly (15):
- Ccl2 (C-C motif chemokine ligand 2): involved in, IMP PMID:16127145
- Ccl3 (C-C motif chemokine ligand 3): involved in, IDA PMID:10466578; IDA PMID:7722328; ISO
- Cklf (chemokine-like factor): involved in, IDA PMID:12706894; IEA; ISO
- Cxcl1 (C-X-C motif chemokine ligand 1): involved in, IDA PMID:12709409
- Cxcl2 (C-X-C motif chemokine ligand 2): involved in, IMP PMID:12460233
- Cxcl3 (C-X-C motif chemokine ligand 3): involved in, IDA PMID:10975996; IDA PMID:8043001; NAS PMID:9576061; IEA; 1 more
- Cxcl6 (C-X-C motif chemokine ligand 6): involved in, IBA; ISO
- Cxcr2 (C-X-C motif chemokine receptor 2): involved in, IMP PMID:10975996; IBA; ISO
- Itgb2 (integrin subunit beta 2): acts upstream of or within, ISO | involved in, IBA; IEA; ISO
- Lgals3 (galectin 3): involved in, IBA; ISO
- Pikfyve (phosphoinositide kinase, FYVE-type zinc finger containing): involved in, IBA; IEA; ISO
- S100a8 (S100 calcium binding protein A8): involved in, ISS; IBA; IEA; ISO
- S100a9 (S100 calcium binding protein A9): involved in, ISS; IBA; ISO
- Srp54a (signal recognition particle 54A): involved in, ISS
- Trem1 (triggering receptor expressed on myeloid cells 1): acts upstream of or within, ISO | involved in, IBA

Genes annotated directly: involved in, ISO (6):
- Cxcl17 (C-X-C motif chemokine ligand 17)
- Edn2 (endothelin 2)
- Edn3 (endothelin 3)
- Gpr35 (G protein-coupled receptor 35)
- Jaml (junction adhesion molecule like)
- Pla2g1b (phospholipase A2 group IB)

Genes annotated directly: involved in, IBA (6):
- Pf4 (platelet factor 4)
- Cxcr1 (C-X-C motif chemokine receptor 1)
- Trem3 (triggering receptor expressed on myeloid cells 3)
- Cxcl10 (C-X-C motif chemokine ligand 10)
- Cxcl9 (C-X-C motif chemokine ligand 9)
- Cxcl13 (C-X-C motif chemokine ligand 13)

Genes annotated directly: acts upstream of or within, ISO (18):
C5ar1, Csf3r, Cx3cl1, Fcer1g, Fcgr2a, Ifng, Il1b, Itga1, Itga9, Itgam, LOC134481532, Pde4b, Pde4d, Prex1, Prkca, Spp1, Vav1, Vav3

Genes annotated directly: involved in, IEA; ISO (5):
- Bsg (basigin)
- Dpep1 (dipeptidase 1)
- Gbf1 (golgi brefeldin A resistant guanine nucleotide exchange factor 1)
- Pik3ca (phosphatidylinositol-4,5-bisphosphate 3-kinase, catalytic subunit alpha)
- Ppib (peptidylprolyl isomerase B)

Genes annotated directly: involved in, ISS; ISO (5):
- Cxadr (CXADR cell adhesion molecule)
- Ppia (peptidylprolyl isomerase A)
- Ppial4d (peptidylprolyl isomerase A (cyclophilin A)-like 4D)
- Syk (spleen associated tyrosine kinase)
- Tgfb2 (transforming growth factor, beta 2)

Shown not to apply (1):
- Edn1 (endothelin 1): involved in, ISO

Identifier: GO:0030593
Parent terms: is a granulocyte chemotaxis; is a neutrophil migration
